Organism: Homo sapiens
Source: singleCellBase
Tissue: Thymus

Markers, PMID 32079746 (20):
AKAP12, CAVIN2, CCL21, CD9, CLDN5, EFEMP1, EGFL7, FABP5, FXYD6, IGFBP7, LAPTM5, MGST2, MMRN1, NTS, NUPR1, PPFIBP1, PROX1, RAMP2, TFF3, TFPI

Cell type: Lymph, Thymus
Papers: A cell atlas of Human thymic development defines T cell repertoire formation
